GO term: cholesterol binding
Species: Mus musculus
Database: Gene Ontology annotations
Description: Binding to cholesterol (cholest-5-en-3-beta-ol); the principal sterol of vertebrates and the precursor of many steroids, including bile acids and steroid hormones.
Identifier: GO:0015485
Parent terms: is a sterol binding; is a alcohol binding
Aspect: molecular function
Evidence codes: IBA biological aspect of ancestor; IDA direct assay; IEA electronic annotation; IMP mutant phenotype; ISA sequence alignment; ISO sequence orthology; ISS sequence or structural similarity; TAS traceable author statement

Genes annotated directly (28):
- Anxa6 (annexin A6): enables, ISO
- Apod (apolipoprotein D): enables, ISS; IBA; IEA; ISO
- Crp (C-reactive protein, pentraxin-related): enables, ISO
- Fabp1 (fatty acid binding protein 1, liver): enables, IDA PMID:19815623
- Gpr155 (G protein-coupled receptor 155): enables, ISS; ISO
- Gramd1a (GRAM domain containing 1A): enables, IDA PMID:30220461; IBA; IEA
- Gramd1b (GRAM domain containing 1B): enables, IDA PMID:30220461; IBA; IEA
- Gramd1c (GRAM domain containing 1C): enables, IDA PMID:30220461; IBA; IEA
- Minar2 (membrane integral NOTCH2 associated receptor 2): enables, ISS; ISO
- Nfe2l1 (nuclear factor, erythroid derived 2,-like 1): enables, IDA PMID:29149604
- Npc2 (NPC intracellular cholesterol transporter 2): enables, IMP PMID:21315718; IBA; IEA; ISO; 1 more
- Osbpl6 (oxysterol binding protein-like 6): enables, IBA
- Pikfyve (phosphoinositide kinase, FYVE type zinc finger containing): enables, ISS
- Prom2 (prominin 2): enables, ISO; ISS PMID:12514187
- Ptch1 (patched 1): enables, TAS PMID:10500113; IEA; ISO
- Scap (SREBF chaperone): enables, TAS PMID:11358865
- Scarb2 (scavenger receptor class B, member 2): enables, IDA PMID:29199275
- Smo (smoothened, frizzled class receptor): enables, IDA PMID:23954590; IDA PMID:27705744; IDA PMID:29804838; IDA PMID:35658032; 2 more
- Soat1 (sterol O-acyltransferase 1): enables, ISS; IBA; IEA; ISO
- Star (steroidogenic acute regulatory protein): enables, IDA PMID:12011452; IEA; IBA; ISO
- Stard3 (StAR related lipid transfer domain containing 3): enables, IEA; IBA; ISO
- Stard3nl (STARD3 N-terminal like): enables, ISS; IBA; IEA; ISO
- Stard4 (StAR related lipid transfer domain containing 4): enables, IEA; IBA; ISO; ISA PMID:12011452; 1 more
- Stard5 (StAR related lipid transfer domain containing 5): enables, IBA; IEA; ISO; ISA PMID:12011452
- Stard6 (StAR related lipid transfer domain containing 6): enables, ISA PMID:12011452
- Tmem97 (transmembrane protein 97): enables, ISS
- Tspo2 (translocator protein 2): enables, IDA PMID:19729679
- Vdac2 (voltage-dependent anion channel 2): enables, ISS; ISO

Genes annotated directly: enables, ISS; IEA; ISO (5):
Cd81, Ninj2, Pmp2, Slc38a9, Sting1

Genes annotated directly: enables, IEA; ISO (7):
- Syp (synaptophysin)
- Scp2 (sterol carrier protein 2, liver)
- Apoa2 (apolipoprotein A-II)
- Apoa1 (apolipoprotein A-I)
- Sidt1 (SID1 transmembrane family, member 1)
- Vdac1 (voltage-dependent anion channel 1)
- Sult2b1 (sulfotransferase family, cytosolic, 2B, member 1)

Genes annotated directly: enables, IBA; ISO (4):
- Npc1 (NPC intracellular cholesterol transporter 1)
- Npc1l1 (NPC1 like intracellular cholesterol transporter 1)
- Osbpl1a (oxysterol binding protein-like 1A)
- Osbpl3 (oxysterol binding protein-like 3)

Genes annotated directly: enables, IBA; IEA; ISO (8):
Erlin1, Osbp2, Osbpl10, Osbpl2, Osbpl5, Osbpl7, Osbpl8, Soat2
